Organism: Homo sapiens
Source: MSigDB 2026.2.Hs, Human Phenotype Ontology

Members (75):
- ABCB4 (ATP binding cassette subfamily B member 4)
- ABCC6 (ATP binding cassette subfamily C member 6)
- ABCD4 (ATP binding cassette subfamily D member 4)
- AFF2 (ALF transcription elongation factor 2)
- ALDH7A1 (aldehyde dehydrogenase 7 family member A1)
- AP1S2 (adaptor related protein complex 1 subunit sigma 2)
- ATAD3A (ATPase family AAA domain containing 3A)
- ATP8B1 (ATPase phospholipid transporting 8B1)
- BORCS5 (BLOC-1 related complex subunit 5)
- BUB1 (BUB1 mitotic checkpoint serine/threonine kinase)
- CAMK2B (calcium/calmodulin dependent protein kinase II beta)
- COX11 (cytochrome c oxidase copper chaperone COX11)
- CTCF (CCCTC-binding factor)
- DNMT3A (DNA methyltransferase 3 alpha)
- EMC10 (ER membrane protein complex subunit 10)
- ENPP1 (ectonucleotide pyrophosphatase/phosphodiesterase 1)
- EXOSC9 (exosome component 9)
- EXTL3 (exostosin like glycosyltransferase 3)
- FEM1B (fem-1 homolog B)
- FOXRED1 (FAD dependent oxidoreductase domain containing 1)
- GOSR2 (golgi SNAP receptor complex member 2)
- IFT56 (intraflagellar transport 56)
- IKZF1 (IKAROS family zinc finger 1)
- IL1RN (interleukin 1 receptor antagonist)
- IPO8 (importin 8)
- JKAMP (JNK1/MAPK8 associated membrane protein)
- KCNQ5 (potassium voltage-gated channel subfamily Q member 5)
- KDM6B (lysine demethylase 6B)
- LMNA (lamin A/C)
- LRPPRC (leucine rich pentatricopeptide repeat containing)
- MT-ND1 (mitochondrially encoded NADH dehydrogenase 1)
- MT-ND2 (mitochondrially encoded NADH dehydrogenase 2)
- MT-ND3 (mitochondrially encoded NADH dehydrogenase 3)
- NDUFA1 (NADH:ubiquinone oxidoreductase subunit A1)
- NDUFA10 (NADH:ubiquinone oxidoreductase subunit A10)
- NDUFA11 (NADH:ubiquinone oxidoreductase subunit A11)
- NDUFA6 (NADH:ubiquinone oxidoreductase subunit A6)
- NDUFA9 (NADH:ubiquinone oxidoreductase subunit A9)
- NDUFAF1 (NADH:ubiquinone oxidoreductase complex assembly factor 1)
- NDUFAF2 (NADH:ubiquinone oxidoreductase complex assembly factor 2)
- NDUFAF3 (NADH:ubiquinone oxidoreductase complex assembly factor 3)
- NDUFAF4 (NADH:ubiquinone oxidoreductase complex assembly factor 4)
- NDUFAF5 (NADH:ubiquinone oxidoreductase complex assembly factor 5)
- NDUFAF8 (NADH:ubiquinone oxidoreductase complex assembly factor 8)
- NDUFB10 (NADH:ubiquinone oxidoreductase subunit B10)
- NDUFB11 (NADH:ubiquinone oxidoreductase subunit B11)
- NDUFB3 (NADH:ubiquinone oxidoreductase subunit B3)
- NDUFB9 (NADH:ubiquinone oxidoreductase subunit B9)
- NDUFS1 (NADH:ubiquinone oxidoreductase core subunit S1)
- NDUFS2 (NADH:ubiquinone oxidoreductase core subunit S2)
- NDUFS3 (NADH:ubiquinone oxidoreductase core subunit S3)
- NDUFS4 (NADH:ubiquinone oxidoreductase subunit S4)
- NDUFS6 (NADH:ubiquinone oxidoreductase subunit S6)
- NDUFS7 (NADH:ubiquinone oxidoreductase core subunit S7)
- NDUFS8 (NADH:ubiquinone oxidoreductase core subunit S8)
- NDUFV1 (NADH:ubiquinone oxidoreductase core subunit V1)
- NDUFV2 (NADH:ubiquinone oxidoreductase core subunit V2)
- NUBPL (NUBP iron-sulfur cluster assembly factor, mitochondrial)
- PEX1 (peroxisomal biogenesis factor 1)
- PEX2 (peroxisomal biogenesis factor 2)
- PGBD5 (piggyBac transposable element derived 5)
- PIGA (phosphatidylinositol glycan anchor biosynthesis class A)
- PLPBP (pyridoxal phosphate binding protein)
- PTPMT1 (protein tyrosine phosphatase mitochondrial 1)
- RNU2-2 (RNA, U2 small nuclear 2)
- RNU5B-1 (RNA, U5B small nuclear 1)
- RPL11 (ribosomal protein L11)
- SLC2A1 (solute carrier family 2 member 1)
- SLC6A9 (solute carrier family 6 member 9)
- SON (SON DNA and RNA binding protein)
- SPEN (spen family transcriptional repressor)
- TIMMDC1 (translocase of inner mitochondrial membrane domain containing 1)
- TMEM126B (transmembrane protein 126B)
- UNC13A (unc-13 homolog A)
- USP18 (ubiquitin specific peptidase 18)

Gene set: HP_FETAL_DISTRESS
Fetal distress. An intrauterine state characterized by suboptimal values in the fetal heart rate, oxygenation of fetal blood, or other parameters indicative of compromise of the fetus. Signs of fetal distress include repetitive variable decelerations, fetal tachycardia or bradycardia, late decelerations, or low biophysical profile. []
Exact source: HP:0025116
